Set: AGRP
Species: Homo sapiens
Database: Harmonizome dataset Pathway Commons Protein-Protein Interactions
Description: agouti related neuropeptide. This gene encodes an antagonist of the melanocortin-3 and melanocortin-4 receptor. It appears to regulate hypothalamic control of feeding behavior via melanocortin receptor and/or intracellular calcium regulation, and thus plays a role in weight homeostasis. Mutations in this gene have been associated with late on-set obesity. [provided by RefSeq, Dec 2009] (NCBI Entrez Gene Database, 181)
Link: http://www.ncbi.nlm.nih.gov/gene/181
Set type: interacting protein
Association: protein-protein associations from low-throughput or high-throughput protein-protein interaction data
Measurement: association by data aggregation

Genes (4):
- GHRL (ghrelin and obestatin prepropeptide)
- MC3R (melanocortin 3 receptor)
- MC4R (melanocortin 4 receptor)
- MC5R (melanocortin 5 receptor)
